Organism: Danio rerio
Source: Alliance of Genome Resources curated wild-type expression
Aspect: zebrafish anatomy

Genes expressed here (115):
- csrp1a (cysteine and glycine rich protein 1a): (Gastrula:Shield, RNA in situ); (Gastrula:50%-epiboly, RNA in situ); 4 more
- hm13 (histocompatibility (minor) 13): (Gastrula:Shield, RNA in situ); (Gastrula:50%-epiboly, RNA in situ); 4 more
- pitx2 (paired-like homeodomain 2): (Gastrula:75%-epiboly, RNA in situ) PMID:10662647; (Gastrula:90%-epiboly, RNA in situ) PMID:10662647; 1 more
- ell2 (elongation factor for RNA polymerase II 2): (Gastrula:90%-epiboly, RNA in situ); (Gastrula:Bud, RNA in situ); 4 more
- surf4l (surfeit 4, like): (Gastrula:Germ-ring, RNA in situ); (Gastrula:75%-epiboly, RNA in situ); 4 more
- ephb3a (eph receptor B3a): (Gastrula:Bud, RNA in situ) PMID:8149909
- quob (quattro b): (Gastrula:75%-epiboly, RNA in situ); (Gastrula:50%-epiboly, RNA in situ); 4 more
- bhik (bhikhari): (Gastrula:Germ-ring, RNA in situ); (Gastrula:Shield, RNA in situ); 4 more
- pdia5 (protein disulfide isomerase family A, member 5): (Gastrula:50%-epiboly, RNA in situ); (Gastrula:Shield, RNA in situ); 4 more
- dbx1a (developing brain homeobox 1a): (Gastrula:90%-epiboly, RNA in situ) PMID:7907015
- osr1 (odd-skipped related transcription factor 1): (Gastrula:50%-epiboly, RNA in situ); (Gastrula:75%-epiboly, RNA in situ); 4 more
- ncor2 (nuclear receptor corepressor 2): (Gastrula:Germ-ring, RNA in situ); (Gastrula:Shield, RNA in situ); 4 more
- kita (KIT proto-oncogene, receptor tyrosine kinase a): (Gastrula:50%-epiboly, RNA in situ); (Gastrula:75%-epiboly, RNA in situ); 4 more
- gadd45ga (growth arrest and DNA damage inducible gamma a): (Gastrula:Germ-ring, RNA in situ); (Gastrula:75%-epiboly, RNA in situ); 4 more
- id3 (inhibitor of DNA binding 3): (Gastrula:75%-epiboly, RNA in situ); (Gastrula:90%-epiboly, RNA in situ) PMID:21061380; 5 more
- tagln2 (transgelin 2): (Gastrula:Bud, RNA in situ); (Gastrula:Germ-ring, RNA in situ); 4 more
- cmtm6 (CKLF like MARVEL transmembrane domain containing 6): (Gastrula:90%-epiboly, RNA in situ); (Gastrula:75%-epiboly, RNA in situ); 4 more
- il17rd (interleukin 17 receptor D): (Gastrula:75%-epiboly, RNA in situ); (Gastrula:50%-epiboly, RNA in situ); 4 more
- lmo1 (LIM domain only 1): (Gastrula:50%-epiboly, RNA in situ); (Gastrula:Germ-ring, RNA in situ); 4 more
- zbtb10 (zinc finger and BTB domain containing 10): (Gastrula:Shield, RNA in situ); (Gastrula:Germ-ring, RNA in situ); 4 more
- cbsb (cystathionine beta-synthase b): (Gastrula:Germ-ring, RNA in situ); (Gastrula:90%-epiboly, RNA in situ); 4 more
- amotl2a (angiomotin like 2a): (Gastrula:Shield, RNA in situ); (Gastrula:Germ-ring, RNA in situ); 4 more
- pprc1 (PPARG related coactivator 1): (Gastrula:Shield, RNA in situ); (Gastrula:Germ-ring, RNA in situ); 4 more
- hyou1 (hypoxia up-regulated 1): (Gastrula:Bud, RNA in situ); (Gastrula:50%-epiboly, RNA in situ); 4 more
- fzd8a (frizzled class receptor 8a): (Gastrula:Bud, RNA in situ); (Gastrula:90%-epiboly, RNA in situ); 4 more
- ptpn2b (protein tyrosine phosphatase non-receptor type 2b): (Gastrula:Bud, RNA in situ); (Gastrula:75%-epiboly, RNA in situ); 4 more
- pdlim1 (PDZ and LIM domain 1 (elfin)): (Gastrula:Germ-ring, RNA in situ); (Gastrula:75%-epiboly, RNA in situ); 4 more
- ppp1r37 (protein phosphatase 1, regulatory subunit 37): (Gastrula:Bud, RNA in situ); (Gastrula:75%-epiboly, RNA in situ); 4 more
- klf17 (KLF transcription factor 17): (Gastrula:75%-epiboly, RNA in situ); (Gastrula:Bud, RNA in situ); 4 more
- pank1b (pantothenate kinase 1b): (Gastrula:Bud, RNA in situ); (Gastrula:90%-epiboly, RNA in situ); 4 more
- pcdh10b (protocadherin 10b): (Gastrula:Shield, RNA in situ); (Gastrula:75%-epiboly, RNA in situ); 4 more
- copb2 (coat protein complex I subunit beta 2): (Gastrula:Germ-ring, RNA in situ); (Gastrula:50%-epiboly, RNA in situ); 4 more
- hdlbpa (high density lipoprotein binding protein a): (Gastrula:50%-epiboly, RNA in situ); (Gastrula:Germ-ring, RNA in situ); 4 more
- erlec1 (endoplasmic reticulum lectin 1): (Gastrula:75%-epiboly, RNA in situ); (Gastrula:50%-epiboly, RNA in situ); 4 more
- sb:cb307 (sb:cb307): (Gastrula:Bud, RNA in situ); (Gastrula:75%-epiboly, RNA in situ); 4 more
- drl (draculin): (Gastrula:90%-epiboly, RNA in situ); (Gastrula:75%-epiboly, RNA in situ); 4 more
- lft2 (lefty2): (Gastrula:Bud, RNA in situ); (Gastrula:75%-epiboly, RNA in situ) PMID:10375514; 6 more
- sbno2b (strawberry notch homolog 2b): (Gastrula:Bud, RNA in situ) PMID:20503374; (Gastrula:90%-epiboly, RNA in situ) PMID:20503374
- bambia (BMP and activin membrane bound inhibitor a): (Gastrula:Bud, RNA in situ); (Gastrula:Shield, RNA in situ); 4 more
- rrbp1a (ribosome binding protein 1a): (Gastrula:50%-epiboly, RNA in situ); (Gastrula:Germ-ring, RNA in situ); 4 more
- pawr (PRKC, apoptosis, WT1, regulator): (Gastrula:Shield, RNA in situ); (Gastrula:Germ-ring, RNA in situ); 4 more
- rasl11a (RAS-like, family 11, member A): (Gastrula:Germ-ring, RNA in situ); (Gastrula:50%-epiboly, RNA in situ); 4 more
- slc25a24 (solute carrier family 25 member 24): (Gastrula:50%-epiboly, RNA in situ); (Gastrula:Bud, RNA in situ); 4 more
- mtmr8 (myotubularin related protein 8): (Gastrula:75%-epiboly, RNA in situ); (Gastrula:Shield, RNA in situ); 4 more
- cdh1 (cadherin 1, type 1, E-cadherin (epithelial)): (Gastrula:75%-epiboly, RNA in situ) PMID:18039968; (Gastrula:Shield, RNA in situ) PMID:18039968
- slc17a9b (solute carrier family 17 member 9b): (Gastrula:50%-epiboly, RNA in situ); (Gastrula:75%-epiboly, RNA in situ); 4 more
- nrp2b (neuropilin 2b): (Gastrula:Bud, RNA in situ); (Gastrula:50%-epiboly, RNA in situ); 4 more
- fras1 (Fraser extracellular matrix complex subunit 1): (Gastrula:Shield, RNA in situ); (Gastrula:90%-epiboly, RNA in situ); 4 more
- im:7151270 (im:7151270): (Gastrula:Germ-ring, RNA in situ); (Gastrula:Shield, RNA in situ); 4 more
- prdm1a (PR domain containing 1a, with ZNF domain): (Gastrula:Germ-ring, RNA in situ); (Gastrula:50%-epiboly, RNA in situ); 4 more
- rdh8a (retinol dehydrogenase 8a): (Gastrula:50%-epiboly, RNA in situ); (Gastrula:Shield, RNA in situ); 4 more
- insig1 (insulin induced gene 1): (Gastrula:Shield, RNA in situ); (Gastrula:50%-epiboly, RNA in situ); 4 more
- fgf17 (fibroblast growth factor 17): (Gastrula:75%-epiboly, RNA in situ); (Gastrula:Shield, RNA in situ); 4 more
- inhbaa (inhibin subunit beta Aa): (Gastrula:Germ-ring, RNA in situ); (Gastrula:50%-epiboly, RNA in situ); 4 more
- frzb (frizzled related protein): (Gastrula:Germ-ring, RNA in situ); (Gastrula:75%-epiboly, RNA in situ) PMID:16504595; 5 more
- nr2f6b (nuclear receptor subfamily 2, group F, member 6b): (Gastrula:Germ-ring, RNA in situ); (Gastrula:90%-epiboly, RNA in situ); 4 more
- arfip2b (ARF interacting protein 2b): (Gastrula:Shield, RNA in situ); (Gastrula:Bud, RNA in situ); 4 more
- nav2b (neuron navigator 2b): (Gastrula:90%-epiboly, RNA in situ); (Gastrula:Shield, RNA in situ); 4 more
- sb:cb461 (sb:cb461): (Gastrula:90%-epiboly, RNA in situ); (Gastrula:Germ-ring, RNA in situ); 4 more
- six3b (SIX homeobox 3b): (Gastrula:50%-epiboly, RNA in situ); (Gastrula:Shield, RNA in situ); 4 more
- lrp8 (low density lipoprotein receptor-related protein 8, apolipoprotein e receptor): (Gastrula:75%-epiboly, RNA in situ) PMID:22364494
- elapor1 (endosome-lysosome associated apoptosis and autophagy regulator 1): (Gastrula:Shield, RNA in situ); (Gastrula:Germ-ring, RNA in situ); 4 more
- ezrb (ezrin b): (Gastrula:Shield, RNA in situ); (Gastrula:Germ-ring, RNA in situ); 4 more
- si:dkey-27i16.2 (si:dkey-27i16.2): (Gastrula:Bud, RNA in situ); (Gastrula:Shield, RNA in situ); 4 more
- pald1a (phosphatase domain containing paladin 1a): (Gastrula:Bud, RNA in situ); (Gastrula:75%-epiboly, RNA in situ); 4 more
- lft1 (lefty1): (Gastrula:Shield, RNA in situ); (Gastrula:Germ-ring, RNA in situ); 6 more
- fzd8b (frizzled class receptor 8b): (Gastrula:Shield, RNA in situ); (Gastrula:Germ-ring, RNA in situ); 4 more
- ccne1 (cyclin E1): (Gastrula:50%-epiboly, RNA in situ); (Gastrula:Shield, RNA in situ); 4 more
- im:7159607: (Gastrula:Germ-ring, RNA in situ); (Gastrula:Shield, RNA in situ); 4 more
- asb11 (ankyrin repeat and SOCS box containing 11): (Gastrula:90%-epiboly, RNA in situ) PMID:16893969
- adamts18 (ADAM metallopeptidase with thrombospondin type 1 motif, 18): (Gastrula:Germ-ring, RNA in situ); (Gastrula:90%-epiboly, RNA in situ); 4 more
- lysmd3 (LysM, putative peptidoglycan-binding, domain containing 3): (Gastrula:90%-epiboly, RNA in situ); (Gastrula:Shield, RNA in situ); 4 more
- trip11 (thyroid hormone receptor interactor 11): (Gastrula:50%-epiboly, RNA in situ); (Gastrula:Shield, RNA in situ); 4 more
- zgc:172136 (zgc:172136): (Gastrula:Shield, RNA in situ); (Gastrula:Bud, RNA in situ); 4 more
- sack1fa (scaffolding CK1 anchoring protein Fa): (Gastrula:90%-epiboly, RNA in situ) PMID:39437839
- pacsin2 (protein kinase C and casein kinase substrate in neurons 2): (Gastrula:50%-epiboly, RNA in situ); (Gastrula:Germ-ring, RNA in situ); 4 more
- selenon (selenoprotein N): (Gastrula:Germ-ring, RNA in situ); (Gastrula:90%-epiboly, RNA in situ); 4 more
- fgf24 (fibroblast growth factor 24): (Gastrula:75%-epiboly, RNA in situ); (Gastrula:Bud, RNA in situ); 4 more
- sec61a1b (SEC61 translocon subunit alpha 1b): (Gastrula:Shield, RNA in situ); (Gastrula:Germ-ring, RNA in situ); 4 more
- lratd1 (LRAT domain containing 1): (Gastrula:Germ-ring, RNA in situ); (Gastrula:50%-epiboly, RNA in situ); 4 more
- arl1 (ARF like GTPase 1): (Gastrula:Germ-ring, RNA in situ); (Gastrula:Shield, RNA in situ); 4 more
- calr3b (calreticulin 3b): (Gastrula:Germ-ring, RNA in situ); (Gastrula:Shield, RNA in situ); 4 more
- smox (spermine oxidase): (Gastrula:Germ-ring, RNA in situ); (Gastrula:75%-epiboly, RNA in situ); 4 more
- ctslb (cathepsin Lb): (Gastrula:Bud, RNA in situ); (Gastrula:50%-epiboly, RNA in situ); 7 more
- shisa2a (shisa family member 2a): (Gastrula:75%-epiboly, RNA in situ); (Gastrula:90%-epiboly, RNA in situ); 4 more
- capn2b (calpain 2, (m/II) large subunit b): (Gastrula:Bud, RNA in situ); (Gastrula:50%-epiboly, RNA in situ); 4 more
- cbsa (cystathionine beta-synthase a): (Gastrula:Bud, RNA in situ); (Gastrula:50%-epiboly, RNA in situ); 4 more
- stx3b (syntaxin 3b): (Gastrula:Bud, RNA in situ); (Gastrula:75%-epiboly, RNA in situ); 4 more
- elovl6 (ELOVL fatty acid elongase 6): (Gastrula:75%-epiboly, RNA in situ); (Gastrula:Bud, RNA in situ); 4 more
- mybbp1a (MYB binding protein (P160) 1a): (Gastrula:Shield, RNA in situ); (Gastrula:75%-epiboly, RNA in situ); 4 more
- edem1 (ER degradation enhancing alpha-mannosidase like protein 1): (Gastrula:Bud, RNA in situ); (Gastrula:50%-epiboly, RNA in situ); 4 more
- atp1b3a (ATPase Na+/K+ transporting subunit beta 3a): (Gastrula:50%-epiboly, RNA in situ); (Gastrula:Bud, RNA in situ); 4 more
- slc39a10 (solute carrier family 39 member 10): (Gastrula:Shield, RNA in situ); (Gastrula:50%-epiboly, RNA in situ); 4 more
- anxa11a (annexin A11a): (Gastrula:Shield, RNA in situ); (Gastrula:90%-epiboly, RNA in situ); 4 more
- septin9a (septin 9a): (Gastrula:Shield, RNA in situ); (Gastrula:50%-epiboly, RNA in situ); 4 more
- esrp2 (epithelial splicing regulatory protein 2): (Gastrula:90%-epiboly, RNA in situ); (Gastrula:Bud, RNA in situ); 4 more
- zgc:64051 (zgc:64051): (Gastrula:75%-epiboly, RNA in situ); (Gastrula:Bud, RNA in situ); 4 more
- fcho2 (FCH and mu domain containing endocytic adaptor 2): (Gastrula:50%-epiboly, RNA in situ); (Gastrula:Bud, RNA in situ); 4 more
- tbx16 (T-box transcription factor 16): (Gastrula:Shield, RNA in situ); (Gastrula:50%-epiboly, RNA in situ); 4 more
- otx1 (orthodenticle homeobox 1): (Gastrula:Germ-ring, RNA in situ); (Gastrula:90%-epiboly, RNA in situ); 6 more
- stm (starmaker): (Gastrula:Shield, RNA in situ); (Gastrula:90%-epiboly, RNA in situ); 4 more
- rnpep (arginyl aminopeptidase (aminopeptidase B)): (Gastrula:90%-epiboly, RNA in situ); (Gastrula:Bud, RNA in situ); 4 more
- grhl2b (grainyhead like transcription factor 2b): (Gastrula:75%-epiboly, RNA in situ) PMID:22223680
- osgn1 (oxidative stress induced growth inhibitor 1): (Gastrula:50%-epiboly, RNA in situ); (Gastrula:Germ-ring, RNA in situ); 4 more
- enc3 (ectodermal-neural cortex 3): (Gastrula:Shield, RNA in situ); (Gastrula:Bud, RNA in situ); 4 more
- bmp4 (bone morphogenetic protein 4): (Gastrula:90%-epiboly, RNA in situ); (Gastrula:Shield, RNA in situ); 6 more
- sidt2 (SID1 transmembrane family, member 2): (Gastrula:Bud, RNA in situ); (Gastrula:75%-epiboly, RNA in situ); 4 more
- tbxta (T-box transcription factor Ta): (Gastrula:Germ-ring, RNA in situ); (Gastrula:Shield, RNA in situ); 4 more
- gsc (goosecoid): (Gastrula:50%-epiboly, RNA in situ); (Gastrula:90%-epiboly, RNA in situ); 6 more
- im:7137180 (im:7137180): (Gastrula:90%-epiboly, RNA in situ); (Gastrula:50%-epiboly, RNA in situ); 4 more
- cd63 (CD63 molecule): (Gastrula:Germ-ring, RNA in situ); (Gastrula:Bud, RNA in situ); 6 more
- kdm7aa (lysine demethylase 7A a): (Gastrula:90%-epiboly, RNA in situ); (Gastrula:Shield, RNA in situ); 4 more
- im:7148949: (Gastrula:90%-epiboly, RNA in situ); (Gastrula:Bud, RNA in situ); 4 more
- sesn1 (sestrin 1): (Gastrula:90%-epiboly, RNA in situ) PMID:17038485
- tram1 (translocation associated membrane protein 1): (Gastrula:50%-epiboly, RNA in situ); (Gastrula:Bud, RNA in situ); 4 more

Structure: anterior axial hypoblast
Anterior portion of the axial hypoblast.
Identifier: ZFA:0000004
Synonyms: pre-polster
Parent terms: is a anatomical entity; is a portion of tissue; part of axial hypoblast
